acetylcholine uptake
Sus scrofa, Gene Ontology annotations

The directed movement of acetylcholine into a cell, typically presynaptic neurons or glial cells. Acetylcholine is a major neurotransmitter and neuromodulator both in the central and peripheral nervous systems. It also acts as a paracrine signal in various non-neural tissues.

Identifier: GO:0051630
Synonyms: acetylcholine import
Parent terms: is a acetylcholine transport
Aspect: biological process
Evidence codes: IEA electronic annotation

Genes annotated directly (1):
- SLC18A3 (solute carrier family 18 member A3): involved in, IEA
